Organism: Mus musculus
Source: miEAA, GO Annotations indirect mature

microRNAs (1):
mmu-miR-340-5p

microRNA set: cell adhesion mediator activity (GO:0098631)
